Organism: Homo sapiens
Source: ChEA3 tissue library, innate immunity
Content: genes co-expressed with the factor in samples of this tissue

Co-expressed genes (300):
NR4A2, ZFP36, FOSB, PER1, TAMALIN, NRARP, CSRNP1, KLF10, BHLHE40, KLF4, JOSD1, ZNF331, GZF1, FOSL2, CHMP1B, JUNB, MIDN, RARA, MKNK2, MCL1, PHACTR1, IER2, MNT, EGR3, PRMT2IP,
HBEGF, ENHO, RELT, RP11-253I19.4, GALR2, NDEL1, CFAP144P2, FOS, LTB4R2, SNAI1, MS4A4E, AMPD2, RGS1, CCNL1, FAM53C, SYAP1, C17orf107, ZNF628, MSLN, OXCT2P1, AIFM3, HIC1, RASGRP2, SIGLEC20P, GPR183,
DUSP1, AREG, ERMN, CXCR4, PDE2A, AC104650.1, FBXW4P1, SH2B3, USP36, TMC8, MRPL37P1, MYADM, RASSF5, VIPR1, RGS17P1, KDM6B, CHD1, RP11-271K11.1, CASP9, TSPOAP1, TRMT6, ZNF503, CLK1, RP1-229K20.5, RP1-99E18.2,
NR4A3, PRDX3P1, TENT4B, CH507-42P11.8, PLEKHM1P1, STK17B, CASQ1, DENND1A, EEIG2, RP13-228J13.6, MAFF, HSPE1P26, GNA13, DDIT3, PLEKHG2, CHMP4BP1, TOB1, GADD45B, ARL4C, RP13-228J13.8, SIK1, TAS1R1, DPH1, TIPARP, EGR1,
JUND, MAML3, HOXA5, MTCO1P42, RASGRP4, RBM38, HNRNPA1P49, TLE3, MPP7, RASD2, ATP5MC1P1, USP32P3, RPLP1P13, HACD4, ATG2A, CNTF, NFKBID, RYR1, CA4, MAP4K1, RP11-168J18.6, MYO15B, OSM, PURB, MYLIP,
KBTBD8, AC006195.2, TULP2, BTG2, MEF2D, RP11-9M16.3, CLASRP, CIDEB, FGL1, UTF1, PAQR7, RP11-437B10.1, ATXN7, RP13-15M17.1, STX11, GABARAPL1, C11orf21, RP11-427P5.3, RBM39, OTUD1, NFATC2, FBXO33, CCDC88B, SYTL1, SIRT1,
MTRNR2L4, MOAP1, ZXDC, AKNA, NLRP3, SLC28A1, UPK3A, ZNF800, PRMT9, ID2, AC125232.1, COL6A4P2, ZNF276, DNAH1, RPL9P29, ICOSLG, TMEM88, RCOR1, PLCXD1, CCNH, CD1D, LRP5L, JMJD6, KLF2, SPNS3,
CASKP1, RFX1, AKIRIN2, MAPK8IP3, NFKBIZ, CHRM4, JMJD1C, OXSR1, RP11-810P12.1, RPL32P1, RHOB, HIP1, GLULP6, TAGAP, EZR, NANOGP4, CLEC12B, RGS2, KLHL15, USP32P2, KCND1, ID1, AVPR2, TNRC18P1, P2RX1,
ENTPD8, KLF6, SF1, ARHGEF1, AC092881.1, MALT1, IFRD1, LRRC70, KLF3, FLT3, NBPF10, RP11-613F22.6, SSPOP, CTD-3057O21.1, PLCB2, SRSF2, NXT1, RNF138, CABLES1, MTND3P23, FBRS, RIN3, PIGA, EGR4, U2AF1,
CHRAC1, CELA2B, PER2, KLF11, RAVER2, SPOPL, TES, MMRN2, REC8, HAPSTR1, JUN, PIP4P1, NDUFB5P2, RCC2, HLA-DPA2, LTB4R, RRN3P2, RP11-427E4.1, SLC4A3, TRABD, TCEA3, ZNF469, MICAL2, HSPE1P18, SPTY2D1,
LRCH4, HES1, ZNF394, SIRAL2, B3GNT5, BICRA, GALNT3, EGFL7, VENTX, NR1H2, FMNL1, CAPN3, HMGN1P3, RNF44, TRPM5, ADNP2, CYP2S1, SRSF6, REXO1, TSPAN32, PARVG, ARID3B, RP13-128O4.3, CREBBP, ARL4A,
NRROS, CSF3R, PADI6, FOSL1, SRSF3, RUNX1, SIGLEC22P, UVRAG, TENT5C, RP11-631M6.3, ERVK3-1, RASGEF1B, CYB5D1, ELOCP19, ARRDC2, REPS2, CDK16, RASAL3, ANKRD13D, BRD2, PELI2, DDX27, INTS6L, GARIN4, TOP1MT

Transcription factor: NR4A1 (nuclear receptor subfamily 4 group A member 1)
